Organism: Homo sapiens
Source: CellMarker 2.0
Tissue: Bone marrow
Condition: Acute Myeloid Leukemia

Marker genes (3):
- ACTA2 (actin alpha 2, smooth muscle): experiment (PMID 33561425)
- FAP (fibroblast activation protein alpha): experiment (PMID 33561425)
- TAGLN (transgelin): experiment (PMID 33561425)

Cell type: Stromal cell, Bone marrow, Acute Myeloid Leukemia
Cell Ontology: CL:0000499
Papers: Endothelium-derived stromal cells contribute to hematopoietic bone marrow niche formation. Cell stem cell 2021 (PMID 33561425)
